microRNA set: Nxph4
Species: Mus musculus
Database: miEAA, NPInter mature

microRNAs (6):
mmu-miR-1907, mmu-miR-34b-3p, mmu-miR-34c-3p, mmu-miR-423-3p, mmu-miR-449b, mmu-miR-876-3p
